microRNA set: folic acid-containing compound metabolic process
Species: Homo sapiens
Database: miEAA, miRPathDB GO Biological process mature

microRNAs (3):
hsa-miR-668-3p, hsa-miR-7114-5p, hsa-miR-134-3p
